positive regulation of Wnt signaling pathway
Rattus norvegicus, Gene Ontology annotations

Any process that activates or increases the frequency, rate or extent of Wnt signal transduction.

Identifier: GO:0030177
Synonyms: positive regulation of frizzled signaling pathway; positive regulation of frizzled signalling pathway; positive regulation of Wnt receptor signaling pathway; positive regulation of Wnt receptor signalling pathway; positive regulation of Wnt-activated signaling pathway; up regulation of frizzled signaling pathway
Parent terms: is a positive regulation of signal transduction; is a regulation of Wnt signaling pathway
Regulates: positively regulates Wnt signaling pathway
Child terms with annotated genes: positive regulation of canonical Wnt signaling pathway (124); positive regulation of non-canonical Wnt signaling pathway (13)
Aspect: biological process
Evidence codes: IBA biological aspect of ancestor; IEA electronic annotation; IMP mutant phenotype; ISO sequence orthology; ISS sequence or structural similarity

Genes annotated directly (13):
- Atp6ap2 (ATPase H+ transporting accessory protein 2): involved in, IBA; ISO
- Ccdc134 (coiled-coil domain containing 134): involved in, ISS; IEA; ISO
- Cdc73 (cell division cycle 73): involved in, ISS; ISO
- Crbn (cereblon): involved in, IBA; IEA; ISO
- Csnk2a1 (casein kinase 2 alpha 1): involved in, ISS; ISO
- Depdc1b (DEP domain containing 1B): involved in, IBA; IEA; ISO
- Macf1 (microtubule-actin crosslinking factor 1): involved in, IMP PMID:16815997; IEA; ISO
- Spin1 (spindlin 1): involved in, ISS; ISO
- Sulf1 (sulfatase 1): involved in, ISS; IBA; ISO
- Sulf2 (sulfatase 2): involved in, IBA; IEA; ISO
- Tmem132a (transmembrane protein 132A): acts upstream of or within, ISO | involved in, IBA
- Wls (Wnt ligand secretion mediator): involved in, ISO; ISS PMID:16678096
- Zeb2 (zinc finger E-box binding homeobox 2): acts upstream of or within, ISO | involved in, IEA

Genes annotated directly: acts upstream of or within, ISO (7):
Bmp2, Fgf10, Fgfr2, Lef1, Mbd2, Pbxip1, Shh

Genes annotated directly: involved in, ISO (16):
- Atp6v0c (ATPase H+ transporting V0 subunit C)
- Atp6v1c2 (ATPase H+ transporting V1 subunit C2)
- Ccn4 (cellular communication network factor 4)
- Csnk1d (casein kinase 1, delta)
- Csnk1e (casein kinase 1, epsilon)
- Dact1 (dishevelled-binding antagonist of beta-catenin 1)
- Dixdc1 (DIX domain containing 1)
- Fzd4 (frizzled class receptor 4)
- Kank1 (KN motif and ankyrin repeat domains 1)
- Mesd (mesoderm development LRP chaperone)
- Rspo1 (R-spondin 1)
- Rspo3 (R-spondin 3)
- Sfrp1 (secreted frizzled-related protein 1)
- Smarca4 (SWI/SNF related BAF chromatin remodeling complex subunit ATPase 4)
- Tlr2 (toll-like receptor 2)
- Wnt3 (Wnt family member 3)

Genes annotated directly: involved in, IEA; ISO (9):
- Disc1 (DISC1 scaffold protein)
- Hhex (hematopoietically expressed homeobox)
- Hsp90b1 (heat shock protein 90 beta family member 1)
- Lgr6 (leucine-rich repeat-containing G protein-coupled receptor 6)
- Rspo2 (R-spondin 2)
- Rspo4 (R-spondin 4)
- Sall1 (spalt-like transcription factor 1)
- Tert (telomerase reverse transcriptase)
- Zranb1 (zinc finger RANBP2-type containing 1)

Further genes annotated to more specific terms (113):
Abl1, Abl2, Adgra2, Adnp, Amer1, Ankrd6, Ankrd66, Aspm, Bambi, Bmal1, Caprin2, Ccar2, Cdh3, Col1a1, Csnk1g1, Csnk1g2, Csnk1g3, Ctdnep1, Daam2, Dab2, Dapk3, Ddx3x, Dkk2, Dlx5, Eda,
Egf, Egfr, Fam53b, Fgf2, Fgf9, Fgfr3, Frat1, Fzd9, Gid8, Gpc3, Gskip, Ilk, Jrk, Lgr4, Lgr5, LOC100364427, LOC120100003, Lrrk1, Lrrk2, Lypd6, Map3k1, Mir145, Mir183, Mir26a1, Mir346,
Mllt3, Nfkb1, Nle1, Nrarp, Peg12, Pin1, Plekha4, Pou5f1, Ppm1a, Ppm1b, Ppm1n, Ppp2r3a, Prdm15, Ptk7, Rbpj, Reck, Rnf146, Rnf220, Ror2, Rps12, Rps12l1, Rps12l12, Rps12l2, Rps12l7, Rps12l8,
Ruvbl1, Sbno1, Scel, Sema5a, Sfrp2, Sfrp4, Smad3, Sox4, Spin4, Src, Tbl1x, Tbl1xr1, Tgfb1, Tmem198, Tmem198b, Tmem9, Tnks, Tnks2, Trpm4, Ttc21b, Ube2b, Ubr5, Usp34, Usp46, Usp47,
Usp8, Vcp, Vps35, Wdr20, Wdr48, Wnk1, Wnk2, Wnt10b, Wnt3a, Wnt5a, Xiap, Yap1, Zbed3
